Relations of Homo sapiens MYBL1 in curated interaction databases, through Pathway Commons

MYBL1 interacts with ATP5PO (IntAct/BioGRID) [PMID 30021884]; CREBBP (DIP/BioGRID/HPRD) [PMID 9210395, 16055500]; HID1 (IntAct/BioGRID) [PMID 30021884]; HIPK2 (BioGRID) [PMID 16055500]; LIN37 (IntAct/BioGRID) [PMID 17531812, 26186194, 28514442, 33961781]; LIN52 (IntAct/BioGRID) [PMID 28514442, 33961781]; LIN54 (IntAct/BioGRID) [PMID 17531812, 28514442, 33961781]; LIN9 (IntAct/BioGRID) [PMID 17531812, 28514442, 33961781]; NCL (BioGRID/HPRD) [PMID 10660576]; NLK (BioGRID) [PMID 16055500]; RBBP4 (BioGRID) [PMID 33961781].